Gene set: Vitamin D Deficiency
Species: Homo sapiens
Database: Harmonizome dataset DisGeNET Gene-Disease Associations
Link: https://www.disgenet.org/browser/0/1/0/C0042870
Set type: disease
Association: gene-disease associations curated from genetic association studies
Measurement: genetic association by data aggregation from genome-wide association and other genetic association studies

Genes (145):
CYP27B1, AFP, CXCL10, ACAD8, LDLR, KL, HLA-A, VDR, MAPK9, MCL1, HAMP, CABIN1, BGLAP, SOST, CCHCR1, REN, PRL, CYP2R1, SLC17A5, APRT, DEFB4B, MYH1, TFPI, INSR, RPS6KA3,
SLC20A2, CYP27A1, DMP1, DPP4, MFAP1, TGFB1, DHCR7, MYC, PIK3CB, DMD, TLR2, BEST1, GC, PSG2, APOE, TUBB6, FKBP4, CCR2, IFNL3, IGF1, IL33, IBSP, AFG3L2, MMP9, PIK3CD,
TNNT1, ALB, HSD11B2, CRP, CAMP, CEACAM3, GATAD2B, CX3CR1, IL1B, TNFSF10, HLA-DRB1, SLC25A42, IGHMBP2, TRPM6, GRM7, NOD2, EPCAM, SELENBP1, TPO, EDN1, ERBB2, CYP3A4, IFNG, CEBPB, FOXO1,
MT-CO2, FGF23, SLC34A1, IL6, SCD, PIK3CG, SACS, PAPPA, PTGS2, CYP24A1, TIMP1, NPAS2, TMEM94, CEACAM7, GPT, SLC10A1, MMP13, GGTLC3, AKT1, VEGFA, DEFB4A, SERPINE1, CXCL8, TNFRSF11B, ADIPOQ,
TNF, CEACAM5, GALC, NADSYN1, TGM2, KNG1, COASY, SLC22A8, RETN, CCL2, PPARG, MS4A2, SHBG, S1PR2, BRD2, APOL1, GH1, FETUB, AR, PGC, CPB2, IGFBP3, CYP7A1, IL17A, MALRD1,
PTH, CD19, LRP2, STX16, ACE, DBP, AMH, CHDH, CASR, RAPGEF5, VIP, SLC26A3, PIK3CA, IL4, PGR, NR0B2, GGT1, PHEX, BMAL1, SMAD3
